Gene list: Waardenburg syndrome
Species: Homo sapiens
Database: Enrichr library Rare Diseases AutoRIF Gene Lists
Set type: genes associated with a disease
Resource: https://amp.pharm.mssm.edu/geneshot/

Genes (221):
SEC23IP, ACTG1, SLC26A4, ONECUT2, CD34, PTER, PML, FN1, HARS2, AEBP2, POU3F4, CDK2, CHD7, GJB2, FURIN, LEF1, NONO, PAM, MAGOH, CTNS, GPI, NOTO, USH1C, POU3F1, YY1,
STRA6, BCOR, TRIM28, PAX6, ZEB2, KIN, CLRN1, MITF, SLC6A4, SIX2, CGA, GJB1, POLR1D, L1CAM, FGFR2, COL4A3, TYR, RPE, WHRN, HGF, POMC, FNBP4, DACH1, MIP, MEF2C,
MDM2, C3, SPR, DAXX, TFE3, BMP1, GSS, OTOF, GDNF, TMPRSS3, SIX6, TFEB, MYH9, MGRN1, SNAI2, RAB38, MYO5A, INHA, TFEC, RET, CCDC177, KCNQ1, PLA2G6, SOX11, LYST,
FOXD3, ALPI, HLA-A, STX17, SLC2A9, FOXL2, EYA4, POU2F1, SMOC1, SLC39A9, RAB27A, EDN1, MC1R, PCDH15, DMD, SLC45A2, ATRN, OSTM1, MDK, KITLG, HSD17B4, COL6A3, PIR, MYF5, FGF8,
HPS1, TYRP1, CTNNB1, COL4A5, GJB6, KMT2D, ATP7A, HP, UBE2I, SNAI1, WT1, PAX3, CIB2, SRY, ASL, SRSF5, HIRA, IHH, EDNRA, SLC8A3, EGR2, SOSTDC1, RAF1, SHH, BMP4,
LARS2, FES, ABR, F2, BCL2, TBX1, BBS1, OCA2, DHH, PAX5, SUMO1, MLPH, OTX2, EDNRB, COX16, ALPP, RAX, SP1, ADAM21, SLC24A5, CDH23, CHAT, POLE, ERH, NR0B1,
PMP22, ATR, ASIP, MPZ, MSX2, MSC, RPS6KA3, SOX10, SOX9, PAX2, COL9A1, SLC10A1, DCT, PRMT5, SOX8, EXD2, SOX2, REN, INS, ABO, TST, SPARC, USH2A, GDF6, DPT,
ACTN1, SOX13, MBP, EDN3, VSX2, SAG, TF, PTPN11, DCAF5, RHO, HCCS, DBH, EPHA4, SMS, PHOX2B, NR2F2, SEMA3E, PAX9, WFS1, HCFC1, PAX1, JMJD6, VIP, CREBBP, NR2F1,
TRPM1, POU1F1, SYNJ2BP, PMEL, SOX14, KIT, BCR, GLI3, NDP, ERG, PAX7, PSD, PAH, CHRND, MYC, HLA-B, MCOLN3, CLPP, TBX2, POLR1C, INA
